Organism: Homo sapiens
Source: miEAA, NPInter precursor

microRNAs (2):
- hsa-mir-206
- hsa-mir-411

microRNA set: PHF23
